positive regulation of p38MAPK cascade
Nakaseomyces glabratus CBS 138, Gene Ontology annotations

Any process that activates or increases the frequency, rate or extent of p38MAPK cascade.

Identifier: GO:1900745
Synonyms: activation of p38 cascade; activation of p38 MAPK cascade; positive regulation of p38 cascade; positive regulation of p38 MAPK cascade; up regulation of p38 cascade; up regulation of p38 MAPK cascade
Parent terms: is a positive regulation of MAPK cascade; is a regulation of p38MAPK cascade
Regulates: positively regulates p38MAPK cascade
Aspect: biological process
Evidence codes: IEA electronic annotation

Genes annotated directly (1):
- TDH3 (glyceraldehyde-3-phosphate dehydrogenase (phosphorylating) TDH3): acts upstream of or within, IEA
